Organism: Homo sapiens
Source: miEAA, GO Annotations indirect mature

microRNAs (1):
hsa-miR-34a-5p

microRNA set: response to cobalt ion (GO:0032025)
